Organism: Homo sapiens
Source: Harmonizome dataset ENCODE Transcription Factor Targets (part 2 of 4)
Set type: transcription factor
Association: target gene-transcription factor associations by binding of transcription factor near transcription start site of gene
Measurement: transcription factor DNA-binding by ChIP-seq

Genes, continued:
MEX3D, CNIH3, ASH1L, ANKS6, CORO7-PAM16, PARP8, AGFG1, CPNE4, DROSHA, CD177, MAPRE3, CEP55, BAX, NOL4L, MRPS14, BTBD19, DGCR6, ERMP1, ATG4A, PARP2, ODAD3, MTA1, BRI3BP, CFAP45, MIR4513,
POM121, ATP6V0A1, MGAT5B, LMNB2, C16orf46, MTNAP1, CR2, CARMIL3, POMP, B4GALT5, COPS3, ASPH, MIR4269, GNL1, ABHD3, NEUROD1, HSPA4L, MYL6, E2F4, LPGAT1, ADISSP, NRIP2, ARL3, CFAP73, PI4KA,
CCDC59, EXOC4, OR7G3, CHD5, EIF4E1B, ARHGEF28, NDUFS5, IGSF9B, APOBR, MAB21L2, MAP4K2, ADGRE2, PBX2, NUDT16, PIN1, DHRS1, SACK1A, DOK1, CTTNBP2, CHD4, DIPK1B, HS6ST1, ACSF2, PHTF1, GKAP1,
NTRK3, MIR635, HERC6, KIF17, DYDC1, CSTF2T, CNOT8, CLASRP, MBNL1, BCKDHB, CGB7, ERICH3, APH1B, HEY2, CHAMP1, KCNQ1DN, LRRC20, DCAF12, HEY1, GLIS1, FAM117B, PPIAL4A, FFAR1, HAUS2, DUS3L,
MINK1, ARID5B, BACH2, CLUH, MPND, IRX3, GLIPR1L2, NUDT1, MPV17, POLR1C, HMOX2, CFAP77, AATF, LRRC14, AKTIP, KCTD19, COX6B1, NRDE2, CD58, SACK1B, DUOXA1, NRXN1, ARPC2, GTPBP4, NT5C1A,
FBXL5, MEF2D, GPC3, IGBP1, IREB2, MIR10A, EBF1, BUB1, NT5DC2, ANKRD46, PEG3, C1orf220, DICER1, MYDGF, MIR3199-1, ASAP1, CEP120, NT5C3A, IL17RC, C2CD4A, NDUFA3, NR2C2AP, PDE4DIP, AQP9, EDN3,
PDF, ARL1, ALG13, ANXA9, CDNF, HHIP, B3GALT6, MIR4710, PADI3, MRPL10, DOP1A, CDH3, HTATIP2, CDH12, MRPS12, MTX1, MED1, GRB7, LSM10, LIF, DPH5, CNOT3, OCA2, CCDC82, COMMD5,
FLT1, FAM177A1, HIVEP3, PAOX, EIF1AD, IGF1, ITFG1, HSD52, AVPI1, OVCA2, GNAI2, CUZD1, MRPS31, DNAJB4, CCDC174, CCT6A2P, ANKRD29, EEF1G, CYBB, CHRNA5, MYH11, COL22A1, EP400P1, DIP2C, BRWD3,
HIBCH, CYBA, PAFAH1B3, IP6K3, MIR4466, CHD1L, DUSP5, LINC01816, OSBPL10, AVPR2, EGFR, ADM, CTDP1, DDX11L9, MIR3614, ATP9B, N4BP2, OR7E5P, FBP1, LHFPL4, PLS3, BLTP1, PLK4, FBXL20, MAK,
CTNNA2, GFAP, MPP4, LIN7B, HSD17B4, B4GALNT2, HERPUD1, APCDD1L, AS3MT, AKT2, FREM1, DDX18, MSH6, ORM2, ARHGEF9, MAP4K4, AIMP2, AGA, ISY1, GLDN, DRC3, DRG1, MAP2K4, LRRN2, PINLYP,
ITGA3, CD19, OR51B5, LAG3, NT5M, ETFA, ATP2B1, GDPD5, POLR1A, MRPS18A, MRPS6, BAMBI, C2CD5, CRNKL1, CCDC92, FSIP1, PMS2P5, CNN3, MARS2, LOC541473, MIR1915HG, C1orf53, KANK3, BEND4, AHI1-DT,
ADAMTS5, PKHD1L1, MAP2K1, GJB6, CEBPD, C10orf67, MIR20B, MORN2, PLXNA3, SPEN-AS1, JMJD8, PHLDB3, CIB2, DNAJA3, GTF2A1L, NUP37, MSRB3, FAM133B, BCLAF1, ACSS1, USF3, MYRF-AS1, MKNK2, IRGM, MALAT1,
CCDC74A, FAM228B, MIR937, LRP5, ALDH6A1, BAZ1B, DUX4L3, ALDH16A1, NPM3, LIN7C, CDC14B, PANX1, ABCC1, MAD2L1, CDK2, CNIH2, COPS7A, KLF15, SLC71A1, ATP6V0A2, CENPN, ITLN2, MCF2L, LOC100507156, FH,
HAGHL, PARK7, BMPR1A, BPTF, LOC100131691, ENOX1, NR6A1, NDUFAF3, MIR219A1, DYNLT1, ELOVL5, PLAU, ANKRD54, CCZ1B, ANAPC1, LYSMD1, ONECUT2, PLTP, COQ7, LRPPRC, ACOXL, PCDHA12, C18orf32, H1-3, DUOX2,
GUCY1A2, CREB1, FAM220A, OLIG3, MRPL48, POLR3G, ARNT2, FBH1, HMCES, MPPED2, ISYNA1, ARG2, GAR1, H3P6, MFSD8, GABBR2, CCDC134, CIMAP2, FOXO4, AGGF1, CCT6B, CBR4, GALR1, OC90, LAMB3,
FGF18, GTF2A2, BICDL2, CGRRF1, GID8, EMC6, FNIP1, NXPE3, ANKDD1A, CPEB2, NUDT11, EPHX4, NAPG, ELP3, NKAPL, GALNTL6, DNMT3A, DAB1, C9orf163, ING3, MIR4647, INTS15, ELOVL1, MIR4453HG, CENPQ,
DDX54, CWF19L1, CCDC97, DNAH10, DUSP8, GIPC3, HYCC1, HTT-AS, LOC100128288, DIDO1, EGLN3, LOC100287036, POFUT2, EFEMP2, ITPRIP, LOC100507564, MAST3, DNM3, MATN4, MED7, FNBP4, METRN, CMTM5, GABARAPL2, HHATL,
CES1, BID, IFT74, FGF14, MAP3K10, MRPS27, PLEKHM1, YJU2B, ASCL4, CDK1, ERMAP, OPLAH, MIR137, NSMAF, POU2AF1, ACO1, CEND1, ELAPOR2, MIR451A, FAM120AOS, ATAD3B, ASPNAT, LINC00467, GINM1, KRT7,
CLDN23, GNG13, DHRS3, DNAJC17, PIK3R4, MIR4785, KLHL20, ADSL, MIR34C, DGKG, DKK2, EDARADD, GNA13, AASDHPPT, CYS1, POU2F1, FIS1, ITPR2, ANKRD18A, NKX1-2, ASF1A, PIGZ, ACOX1, CATSPERE, AHSG,
TAFA2, AAGAB, ERBIN, MARVELD1, ETFB, LSM12, CCT6A, CREBRF, EXTL1, CD81, MAX, PIAS3, ARFRP1, ANKRD20A8P, KAAG1, LOC283710, BCL9L, PLPPR1, FLVCR2, NDRG3, C1GALT1, HPR, DENND2D, EBF3, CYP2U1,
GTF3C5, MRPL45P2, CKMT1B, EEF1A1, GPR107, HLA-H, PLAUR, DIAPH3, PAPLN, LOC283194, EPB41L2, AGRP, EIF2B3, DEPDC1, NUDT3, NGEF, DEPDC1B, IMMT, PAN3-AS1, MIR145, PPIA, GNS, PGAP2, MIF, MAFA,
IL10RB, NECAB2, GUSBP2, INVS, DNAJC15, MRPS7, POMT1, GNGT2, LONP1, MIR4285, MB21D2, IQCH, CCDC8, HSPB6, MUC20, HEXIM2, BSND, H2BC17, CEP78, PEX16, NUDT22, MYBPC2, ENO4, MIER2, MZB1,
CBLB, NEK3, FBXO21, FAM221A, KCNQ3, AP5M1, OVOL1, ARL6IP1, C19orf47, CXCL6, BZW2, LMF1, CCNF, BAZ2B, MDGA1, DCTN2, DDX5, ZNG1B, LOC440600, ADGRG7, CDK5RAP2, GATAD1, GCLM, ATP2B4, BANP,
MIR4749, BNIPL, IFI27L1, DNAI1, MIER1, MRPS35, ADTRP, FAM53A, ANK1, MIR4251, LVRN, MIR106B, GBA2, FAM20A, LOC286189, KATNIP, MAPK14, ABHD6, LIME1, GON4L, CDK13, PODN, APOBEC3C, BEND6, IRX6,
CLDN2, MIEN1, CTSD, GIPR, CARS1, FKBP4, N4BP3, ANGPTL5, FAM135B, CENPS, CTF1, TSPOAP1, DPM1, MIR302B, SPACDR, ME1, MDM4, MUM1, H3C14, ARX, ITGB4, ATF4, MRPL16, IL17RA, PAK6-AS1,
LOC100505715, LTB, NAT9, GP5, REX1BD, CCT2, PEX5, KAT2B, CNR2, PIAS4, DBX1, APC2, LUC7L3, GJD2, EDIL3, OTULINL, DISP1, F5, CNNM2, ATOX1, GMIP, BEND5, FHIP2B, BICD2, FGF11,
PAK4, LYRM2, ACVRL1, ATP8B1, CROT, KBTBD4, CRTAP, ARMCX3, CEP20, ICAM4, DHFR2, IL17RB, RTL6, CHCHD5, CSNK1D, LOC100507373, NTN1, EIF3L, MAPT, ASIC2, CFL1, ANKRD34B, ADORA2A-AS1, PDZK1, INTS4P1,
GRAMD1B, AMOT, HTR1A, DDX11L1, OGT, DYNC1I2, DTD1, KRR1, PIP5KL1, PCDHGC4, KRTAP5-3, GFOD2, MIRLET7B, AFAP1L2, HOXA4, NRROS, ANKRD23, MRPL57, EXO5, CIAO1, CUL1, FAM66B, CA2, HERC3, PPDPF,
GGTA1P, CNTNAP3, KCNS3, CCDC90B, LRRTM2, ARID4B, FAM218A, CNPY1, LOC100506469, KCNJ5-AS1, NPIPB3, LYRM9, INAVA, MIR1225, POPDC3, FOXJ3, PAK3, PLA2R1, PIM2, FKBP5, LAX1, ARMCX5, ATXN3, LOC100270804, MYEF2,
FCHSD2, DSG2, MCTS2, CDKAL1, LMTK3, BZW1, FRMD6, COX16, GPX7, LY6E, ALKBH1, CRLF3, P3H4, PHF21A, ERCC3, HSF1, GBE1, INO80, CCDC85A, PDZRN4, NUP155, LOC286238, ATP5F1C, DTX4, JUP,
GNAT1, FIMP1, ITIH5, PDP1, MIR3124, DENND10P1, LRCH4, GRAMD4, OLFM3, DMWD, DNAJC2, PIGF, RELCH, ELMOD2, OR2Z1, ANKRA2, ELK3, MORC2, AK7, KCNAB3, PPIAL4G, MPHOSPH8, LINC00265, MIR199A1, FIBP,
PEG10, LAMP2, TSLIG3B, MIR4634, LRRC32, MIR3128, LRATD2, CFAP97, ERG28, ERLEC1, DSCAM, PDE6B, CD44, BTG4, LGALS3BP, ABHD8, CD24, ACTL10, CAPZB, MEIG1, PHF8, CDKN1A, FANK1, GPR87, PIGA,
MIR301B, LOC100270746, EOLA1, LOC643923, PCDH17, LINC00574, FRMD8, PCDH19, MIR3609, ANKLE1, ALAD, GNL3, ANKRD65, MCU, MGST2, AURKAIP1, CBLN1, MIR4681, NREP, MIR4803, LOC100288748, BLOC1S1-RDH5, GATD3, BTG2, OGA,
CYP27B1, KLHL3, MIR451B, GPS2, CCDC63, ENTREP1, ATP6V1D, HLA-L, AK5, HTRA1, FBXL9P, NAT8B, ALDH3A1, ITM2A, DDX51, FGL2, IPMK, OSBPL1A, FAM78A, HELQ, MYLIP, APOBEC1, DGKA, ANKRD42, NBL1,
IFI30, MAP2K5, MAD2L2, GPC2, JTB, MIR4725, BCAP31, MAP3K2, HIKESHI, DDX28, NSL1, HSPB9, ARHGAP39, POLR3E, APBB1IP, ITGA4, ARSG, BRINP3, GJB7, CEMIP, ISCA1, MCF2L-AS1, PCSK4, MEGF6, CSAD,
CYP1B1, MKRN3, APTX, PAG1, ERP29, IRF6, ANAPC13, GH2, MIR148A, GBA1, NCBP3, PLPP4, NFASC, MBD2, BRMS1, B4GALT1, LOC728730, C9orf43, C15orf62, EMC8, MFSD2A, FES, OGFOD2, CATSPER3, CALCOCO1,
PKDREJ, NDUFC2-KCTD14, JPT1, KRCC1, PFKFB3, JPH3, CCM2, BCDIN3D, CENPU, FGG, HS6ST3, DNAAF1, CTU1, KMT2A, GALNT5, FRAT1, KLF6, PLEKHA6, PALM, FKBP15, DHX16, PLEKHD1, IDUA, GCNT2, P2RX5-TAX1BP3,
GREM2, PAX5, PGBD1, POLR2J4, LOC100506083, LOC100132891, MROH2A, DDX59, C8orf82, ACAP1, ICMT, DDX39A, CCAR2, CRYZL1, C1GALT1C1, FADS6, NPHS2, MTMR10, GLE1, FAM66C, HSPA1L, NUCLEOLIN, C5orf63, ABAT, ATP1A1-AS1,
NOTO, BMP8B, FBLN1, LRRC8D, CPN2, FNDC8, COPZ1, C1orf35, MIR212, CPNE7, HES5, HAPSTR1, HYKK, AARSD1, MIR4738, CSF1R, CLTB, ID3, BRINP1, FOXN3, MIR4695, HERC4, AGR2, IDH3A, ADAM19,
CDK11A, DOK7, MRPS21, FARSB, MTFR2, PKM, PPARD, CLDN24, RUSF1, M1AP, COPE, MNS1, P2RX3, LINC00339, ITPKA, PPIAL4E, NDC80, LOC154761, GDF1, OLFM2, POU2AF2, MCRIP2, FKBP9, NPAT, PLPP1,
BLM, FAM162A, CKLF-CMTM1, KLHL41, GPATCH4, ORC5, MELTF, MIR367, CD8B, LOC100630923, LINC00200, LRRC8A, KYAT3, AURKC, METTL8, DMBT1, NIPSNAP3B, LOC100128531, PLAC1, CAPRIN2, PAK2, ITGB1BP2, HNF1B, KPNA7, GPR65,
NPLOC4, FZD2, CYP4X1, PEX14, NANOS1, CTXN3, GMNC, NLGN4X, MIR141, CLCN7, IKZF3, GSDMD, LARP4, PRXL2C, DOCK5, FLNB, DUSP15, MIR181A2HG, EML5, COQ9, ANKRD20A11P, LRRC8C, GLYR1, IL12B, PAK6,
GPR143, FRRS1L, DYNC1H1, FBXL6, CHGA, BPI, ANKRD13A, ADARB2, HELZ2, FGD6, ENPP2, FAM181B, COX6C, PALM2AKAP2, CASP7, DNM1, ADGRG5, ALOX5, NUP133, ANKRD16, MCF2L2, PITX3, ELOVL3, MMP11, KPNA4,
NECAP1, ABCA9, PLCB4, NT5DC1, FAF1, OSBPL7, NECAB1, DORIP1, PIK3R6, ACAA1, B3GNT5, PPARGC1B, MIR9-2, MAP3K1, TAFA3, MYL5, IL21R, GDPGP1, IFIT3, CHST12, NUFIP2, PBX4, CCDC81, KRT3, EP400,
SLC60A1, KRTAP5-5, EOLA2, MCFD2, NETO2, PLEKHJ1, GGA3, GSTO2, MSH2, DHX37, CXXC5, C6orf47, CTSH, CBLL1, CCDC12, AKAP7, MIR1908, EPHA3, MARK1, FZD4, NOP10, NCR3LG1, CIAO2A, CEP19, PDCD4,
FAM156A, MON2, LRIG1, NAA10, NOCT, FAM133A, HSPD1, OGFOD1, GALNT1, ABHD11, CHRNB4, ELAVL3, DDB2, YWHAH-AS1, MTRR, ITPKC, PIGL, ATP10D, ETFDH, PLEKHF2, DEPTOR, CCDC171, C11orf24, GALNT13, ICA1,
GLRX2, GNE, BORA, FOXI3, FCGRT, LOC100128682, HSD17B12, LRP8, NKX2-6, OTUB1, NIT2, ARHGAP35, NBPF3, NDUFB8, AGTRAP, DTNA, FOXM1, NRM, COL7A1, CHAF1A, DCAF15, GNAS-AS1, AMZ2P1, DDX42, MVK,
LOC100506368, CENPL, KLF14, MOB2, CDK4, GABPB1, ADAMTSL1, MIR199A2, BBS10, DHRS7B, HAUS6, CPSF4, ACTR2, NPTN, IDE, GNPNAT1, NDUFAF6, CHLSN, CLNS1A, CROCC, OXCT1, GRIPAP1, IFITM3, GPR75-ASB3, BTD,
HLA-DQA1, EMP1, LYL1, MSN, CACHD1, MIR4279, KCNH7, HYDIN, APBA3, CIMIP5, H1-8, CDT1, GPC5, BNC2, DLK1, CAMK2D, ACTMAP, TMEM121B, JAZF1, MIR3621, ASCC1, ERAP1, PITX1, MIR636, COX7A1,
HGC6.3, PHTF2, MIR663B, FAM114A2, MIR3153, PDCD6, FIBIN, GCHFR, NEAT1, EIF4G2, CD83, PHF1, KNTC1, FDPS, EGFLAM, FAM149B1, FCSK, FERMT3, MIR574, PDLIM4, CDC34, CEBPB, HEXIM1, DLX6, KLC4,
NCAPG2, CAPRIN1, LDHD, FZD8, JADE3, TASOR2, CACNG6, EMID1, HAGH, MIX23, ABCD2, CHRNB1, LIPT1, CPAP, BHLHA15, IFT80, MED16, NONO, DNTTIP2, BLOC1S3, PANK3, GAB1, CTPS2, IQCC, CRBN,
LAMP5, ASAH1, ATAD3A, LENG9, EIF1B, EIF4A1, LRRC57, AIMP1, CEP126, TAMALIN, NR5A2, PARP1, OSTM1, CERKL, APOLD1, ANGPTL2, LRRC71, GGTLC1, PPHLN1, C21orf58, PITPNC1, LY86, AFF2, LINC02908, FAR1,
LINC00235, KDELR3, MYCBP2, CLUL1, MBIP, ADRA2B, CFAP161, CDH1, AP3S1, FOXRED1, MIR18A, LPAR6, VCF1, MIR4708, ACSL5, GRK3, CA5A, C2CD3, CFAP91, LOC100294362, IRAK1, HOXA10, PDLIM2, B3GALT5-AS1, F3,
LHPP, LOC146513, OSTF1, CHURC1, HEMK1, GPR157, CASR, NFKB1, LPXN, C19orf33, MEX3C, KICS2, KRT18, KDM3A, C11orf65, ASB5, LAMA2, ZNG1A, KLHL27, CEL, CARD8, DUSP6, MIR1915, POPDC2, FAM234A,
COMMD4, LRPAP1, CLEC18B, CHID1, PRXL2B, ELAVL2, BCKDHA, ADAM11, MIR183, GALNT9, DCAF4, EIF4E2, LINC00189, FEZ2, NICN1, LMNA, CATSPERG, GNA12, MAP1LC3B, GALNT6, PDE10A, NAT10, ARL5C, ATL2, RIMOC1,
LOC441242, BAIAP2L1, MIR3189, FPGT, LOC440028, MTRFR, ETNPPL, LOC151174, MIR24-2, CCNK, HSPA13, CACNB4, CKMT2, ONECUT1, DEPDC7, BMPR1B, ACAP2, GRIN2A, GHDC, CDH7, ING5, FOXB2, ARSD, LYNX1, CMC4,
PEA15, DMKN, LAMC1, CEP76, COMMD6, MIR1914, PES1, TRAPPC14, AMN1, DNA2, CDH18, CMAS, LOXHD1, PDCL, LRRC8B, AIRIM, CFAP418, FAM135A, BRIP1, ELAC2, PML, CD22, GPCPD1, EMILIN3, ALG2,
IL5RA, MIR200C, LOC100499489, LUC7L2, CALB1, AHCYL1, ALPK3, HORMAD2, CLEC16A, MTG1, MAB21L1, LRRC73, ORC6, PANK1, GCA, NUP58, CEP85L, ATOH1, MYH10, PEX19, CDH24, ABCB8, CADM4, OCIAD1, AKIRIN1,
ENTPD5, NEK5, AFTPH, HYAL2, ADAM22, CUL2, PGBD5, ERRFI1, FLOT1, CLDN1, MRPL53, ITPR1, HACD2, MYLK3, C11orf52, PCBD1, HK2, KDM1A, MIR499A, LRRTM3, HNRNPUL2-BSCL2, COL11A1, ARPC1B, ARRB1, CA6,
ATXN7L1, INA, EXT2, DUX4L8, NUDT21, COMMD8, H2BC12, CXCR5, MPHOSPH9, FTO, MIR4322, AP3S2, LOC401052, BTN1A1, HOOK1, CELA2A, CATSPER2P1, ATP8A2, PELI2, HSPB7, OSBPL8, EEF1B2, PAICS, ARAP1, INSRR,
CFAP43, HCG11, DBNDD1, EPAS1, AKIP1, ALDH5A1, PLA2G3, CXCL2, BTG3, LACTB, MAP9, LRRIQ1, CD48, CD274, LOC339874, CISD3, CPXM1, ERP44, DNAH2, FAM20C, EHHADH, B3GAT2, GADD45G, KLHL26, ALOX15B,
ANGPTL8, NME4, ACTN4, LRRC46, FAM151B, ASCC2, HBBP1, MFSD6L, FAM81A, PCK2, PDGFRL, GRAMD2A, LMLN, KIAA0825, MIR3184, ACTR3C, CUL9, BOK, MZT2A, CRHBP, GAA, FGF9, CIBAR1, HOXC4, NSG2,
CDH11, MIR181D, HENMT1, HYOU1, FARS2, H3C6, CREBL2, BCO2, LINC00336, CT55, NOD1, GAS6, BAG6, HLA-DQB1, EMP3, EXOC8, CLIP3, MEIOB, KCNJ13, H3C7, FUT9, ELF4, MIR1913, ILK, NELFB,
CCDC83, LINC02909, DKC1, CYTH4, HSD3B7, ARHGAP42, NR2C2, MRPL50, MIR4653, GRIN3A, DHRS2, NIPBL, GDF6, GAPVD1, ARL2, LCN8, MAP3K9, ISL2, ARHGEF2, PLAT, CBY1, PITX2, HDDC2, DAXX, CD72,
ETV6, C18orf54, ALDH3B1, MAP3K5, IL17C, ALG10B, NWD2, EEF1AKMT3, SLC71A2, NXPE4, PARP11, CD8A, POLDIP3, OLA1, C18ORF21, MIR33B, FOS, SLF1, GLMP, GALNT12, ARAF, CORT, MIR4469, GPATCH3, SPMIP4,
COX6B2, DHRS4L2, DLG1, IARS2, ALOX15, IFI35, CHKA, NRG2, CRTC1, MAPK6, CCDC60, LRFN4, OLFML3, DNASE1L2, BRWD1-AS1, CAMK2B, CRYM, MIR3944, EREG, DCK, MSH4, BIVM, IRGQ, MICOS10-NBL1, CAND1,
MIR1224, BACH1, LOC100130264, C7orf57, CNP, FEZ1, MCM10, FGFR1OP2, RMC1, KCNC3, ACTRT3, PEAK1, FGF12, ARHGEF11, ITGB8, PIH1D1, COX5A, ECE2, RAB5IF, CHST14, BARX2, LAPTM4B, AXL, LYPLA2, LRMDA,
AIFM1, EID3, MST1, PDLIM1, IFI16, DDX31, NFATC2, MOB3B, IKZF5, MIR615, ENY2, NUCKS1, CFAP47, FAM216A, ANTXR2, CIRSR, GNPAT, ITGAX, KLK13, ACAA2, KIF4A, ATCAY, MED12, MIR3918, LARP6,
MIR150, LFNG, CCDC68, NIBAN2, DDX11L10, FOSL2, EDN1, METTL14, APOBEC3F, MYOCD, CBARP, LOC728024, BEX4, GALT, CMTM2, MYL4, MIR1539, PAGR1, CLEC6A, FAM184B, MIR129-2, PRORP, POLR3GL, PMM1, MSANTD3,
MAPKAPK5-AS1, ADIPOR1, MIR4707, MIRLET7E, BCL11A, PFKM, HLA-DOA, KHK, DNAAF9, DNAJC16, MIMS1, NEK10, MIR4515, MINPP1, ATP5MC1, GPAA1, DEXI, GPR4, CABLES1, MARCKS, CCNA1, LOC391322, GRIN1, GEMIN2, LOC646862,
CD109, HFM1, CKAP2L, TENT5D, IL7, GPRC5A, C14orf39, ELN, TNFRSF10A-DT, DPY19L1, EXOSC2, MAT1A, ATP5PF, ZFTRAF1, MTERF2, KDM6A, FMNL1, GRHL3, DNAJC5, LOC102288414, ECE1, PITPNB, NOP14-AS1, NT5C, MAPK10,
FA2H, CD4, C3orf62, GPR83, HCG4, IQGAP2, DOP1B, ALPK1, MAP7D2, PIK3CB, MIR4530, CYB5A, CACTIN-AS1, EOMES, PA2G4P4, JKAMP, IFNGR1, BEST2, CARD9, MIR2277, EPHX1, ELOVL7, LOC145845, EEF1E1-BLOC1S5, MRGPRG,
GRPEL2, PGBD4, MIR7-2, ACIN1, LHFPL2, ALOX12P2, ATXN10, C3orf18, COX6A1, FGD4, ILDR1, DPCD, INPP5A, IFIT2, HLX, MYO15B, GTF2F2, GOLGA8IP, DNASE1L3, NID2, NME6, ADAM23, NFATC3, ABHD1, MACC1,
NDUFA2, CREB3L4, MAP3K14, BCORL1, PCDHB2, ACOT12, BECN1, DNHD1, ATF6, DNMT3B, PDIK1L, ARMCX1, CLIC5, CLEC14A, HES6, EIF3F, ADIPOR2, IFRD1, CLEC4G, EEF1AKMT2, ENKD1, CAPN15, BIRC2, EPB41L4A-AS1, SIRAL1,
DOK2, H2AC21, GRID1, PKN1, MB, CCDC17, MIR34B, ATAT1, C19orf38, NXPH3, ARHGAP11A, PIGH, FBXO41, CLDN25, ASB16, CWH43, PHC1, EGLN1, NAXD, IGFBP6, NCAM1, OPTC, C6orf132, MTMR2, MIR130A,
MRGPRF, DDX6, CLPB, ARL5A, CYP4V2, PGAM5, PJA2, CYB5R2, CEP89, GTF3C6, NFE2L1, CCNB1, COPB2, HNRNPA1, POLR2E, DEDD, LACTB2, NDUFA11, C22orf23, IKZF2, MAGEB3, FHIP1A, DNAJC19, FKBP2, FASTKD2,
ESR2, CNR1, CLPSL2, DEPDC5, LURAP1, IRX5, CYB561D2, CEP250, CRYBB1, LTA4H, COQ2, ANXA6, CYP7B1, FOXK1, MGP, DHDH, ESYT3, POLQ, IFT27, ATP12A, GABRA4, MARCHF10, ATP6V0C, LOC399715, MIR4761,
FAM13B, FEN1, CERCAM, EXT1, ICE2, PAFAH2, GALNT18, HNRNPLL, ZFTA, POU3F3, CCDC148, HSPE1, HOXA9, IL17D, POLR3A, KIN, PDSS1, EHD4, HGD, ASMTL-AS1, GALNT11, ATR, JAM3, LAYN, MASTL,
LOC100288637, ARHGAP5, MCCC2, ATP1B1, C2CD2L, NPM1, MIR25, ITGA9, MEGF9, FANCI, MIR339, CACNA1H, FBXO36, ATF6B, TLCD3B, FAM182B, TRMO, IRS1, GRM7, BRD3, MTHFD1, L1TD1, ANKRD33B, CRSP8P, MRPL45,
LURAP1L, CXorf58, LAMA4, FBXO7, LINC00240, JADE2, HS3ST1, DNTTIP1, DHFR, C6orf141, MIR4435-1, CYB5D2, BAGE3, ERN1, HRC, DPY19L2P4, HSPA2, LPCAT4, LGALS1, DDN, MIR3912, MIR759, CRK, LOC100505549, MYEOV,
ASNSD1, LPP-AS2, MRPL42, AVPR1B, HPCAL4, LGMN, FAM138A, ERAP2, KCNMB3, DAZAP2, NKX2-8, GRK2, GABPB1-IT1, PP12613, CCDC74B, COL5A2, ADAM8, NET1, MTMR6, KLF1, EBPL, GLYCTK, IER5, JAM2, EFCAB13,
DOCK8-AS1, IRAG2, IRAG1-AS1, GNL2, GPATCH11, CDH13, ARMC9, BICD1, CTSE, H2AC13, CLDND1, IRF8, MEAF6, CDC25C, IKBKG, B3GNT2, BSG, LOC100128176, MYD88, EPN2, NEGR1, ARVCF, LAP3, CDHR2, PLA2G4B,
CCDC88A, CHST7, PAK1IP1, SELENOH, HABP4, LYPD6B, ARSB, DNAAF5, GINS1, NKRF, DGKI, INSL4, DYNC1I1, DMRT1, CRELD2, DCAF17, KCNK2, CHN1, MZT1, CDC42EP1, CDKN2D, H3C4, ANKAR, CALR, KCNH4,
MIR4462, FBXL19-AS1, KLHL36, MRC2, PDCD6IP, CYP20A1, LY6S-AS1, HMGCLL1, FMN1, PACSIN3, DYNLL2, NFKBIA, ORC2, DIP2B, ENO2, PNPT1, ARID2, AQP7P1, FLJ44511, IGF2R, MPZL1, CEP295, AFAP1L1, DGCR8, NFAM1,
INPP4A, KLHL21, NAP1L2, PORCN, ADCY2, BNIP3L, MGAT2, MIR135B, MECOM, EPHA5, OSBPL2, PITHD1, DPP10, HBA2, BCL7B, ATP1A3, DCTD, CPT1C, C22orf46P, GSE1, LRRC8C-DT, SLC33A2, GBP2, RUMY4, LRRC17,
BORCS5, ZNG1F, GBGT1, PKD2L2, FBN2, DLEU2L, MIR563, CUL3, CELSR2, HOMER1, GSK3A, ARHGEF18, AKAP1, EFR3A, CXCL1, PPCDC, CYP4F11, H2AC18, LINC00254, ABCF3, PDCD2L, HBEGF, DFFA, GOLGA8B, CHEK1,
GPR149, CRIP3, ENTPD3-AS1, MIR4309, C8orf76, MLXIPL, KLF11, ACTA2, CXCL16, PPIAL4D, ATP13A2, FSTL1, LOXL2, MROH1, DOT1L, ABHD17A, JAK3, ABHD14A, GTPBP2, MIR4479, LRIF1, MIR4713, CLSTN1, GABRA1, MIR3649,
PIP4K2C, CXorf38, ANP32A, FAM225B, AP2M1, METTL3, ABHD10, MIR1253, H1-4, CA14, MEGF8, CYP26C1, DYNC1LI1, ALKBH2, HECTD1, ABCA5, LEPROT, EID1, ABI3, NEK7, LOC440910, PHB1, CFAP69, BCAR3, CABYR,
NEFM, KLK8, ACOT8, MUC17, HIVEP1, MIR203A, CPSF7, ACKR3, PPFIBP2, C1QTNF4, CCND1, LINC00313, LIAT1, HOTAIRM1, DPYSL4, ALPL, GPR78, LCORL, FAM76A, NEDD4L, APC, DAZAP1, HOOK3, COL15A1, H2BC26,
NOL6, EIF2AK1, EYA1, CDIN1, NKD1, KIDINS220, PARS2, CHMP1A, MIR375, GPRASP3, AACS, PDE7A, ECHS1, NPBWR1, CCDC85B, CRIP1, ANXA4, MBLAC2, MRPL21, NME9, PHLPP1, NMRAL2P, POLR2I, IAH1, OAZ2,
PLCG1, NACA4P, ANKRD52, ARHGAP27, DCP1A, PCBP2, KNL1, MIR1208, LOC283335, AXDND1, KRTAP3-2, ADAMTS9, PIH1D2, LSP1, NAIP, MSRB1, KCNK12, ENOSF1, AIP, DDAH2, GTF2H2B, FAM27B, PFKFB2, GNB4, MIR4703,
PLAAT3, FBXO45, HMOX1, DUSP1, GTF3C3, MTMR1, C11orf96, PHKA1, LOC100506474, CPNE9, PSMA3-AS1, DNAJC12, ARHGEF4, KCNH6, ATG3, PHF24, FAM110C, KCNJ5, FLVCR1, MARVELD3, MAML3, MTO1, COPG2, MSANTD1, ADI1,
BBX, PLA2G12A, FAM120A, FAM47E, MGAT4A, NLE1, BAGE5, ELK4, CDK14, C6orf89, LOC728613, HIPK2, ABTB1, NCALD, GAL, DENND2A, C19orf48P, PARP14, HIC2, MIR4672, HOXA5, HLA-DRB6, ADAT2, CACNG2, GPALPP1,
BEST4, AKR1B10, LOC339807, APOBEC3G, PEX5L, ATP5MJ, ABCA15P, PASD1, MTAP, LINC00485, LOC554223, GSR, LMX1A, CHRD, GTPBP10, EMX2, APOL2, PDZD8, MIR4531, CGAS, H2BC8, CARMN, EXOG, GAS2, OTUD1,
FBXO39, MYBL2, BAD, H1-2, ANKRD49, HSD17B14, APOC2, MIR27A, GABPA, CERS1, MCUB, FHIP1B, AQP3, MAPK8IP1, PP14571, CLCN2, FUT8, FANCB, HTR6, JUN, LRP2, C11orf68, HES7, MYO1H, IL12RB1,
NUP88, FCHO2, KIF18B, PICSAR, CWC27, MIR564, ATPAF2, FAM204A, ALKBH8, ACTN3, ACBD3, LOC100507351, NUP62CL, EZR, PIP4K2B, ACTG1, NACA, EPB41L4A, CKS2, PDPK1, FAM171A1, IGF2BP3, LXN, NKIRAS1, MRPL51,
MIR219B, C17orf107, BATF3, MAN1C1, MIR3187, MCM3AP, GALNT14, ACYP1, LOC100499484, HSF4, LOC100507501, CA11, CCDC181, H4C4, MIR4519, GNAO1, FKBP14, PCDHAC2, CIMAP1B, NT5DC3, BICDL3P, MYLK-AS1, PAH, CCT8, PMF1,
ENTPD7, CYB5D1, GRAMD1A, JUND, NSFL1C, PABPC4, DSTYK, ASB2, LOC100506844, DPAGT1, NUP98, FLCN, AANAT, BCL7C, EML1, MMD, ADRM1, CELSR1, MCM5, KHSRP, LIMD2, NTF3, PELO, COX7A2L, MIR4442,
LOC150776, BOLA3, NSMF, NQO2, BCL11B, PLPPR5, NEBL, NTHL1, GCN1, COX4I1, BBS4, ACOT13, DERL3, ALMS1, ERLIN1, MAPK9, IDS, LATS1, PLD6, FTSJ3, OSCAR, CYTIP, GGPS1, ZNG1E, FBXL7,
PLEKHN1, GPR37, ARSJ, HINT1, ARMH3, AZIN1, GABARAP, PLXNA4, LRTOMT, PAX1, FLII, ACTL6B, CIDEB, GPHRA, F2RL2, AARD, MRPL34, GTPBP3, GDF9, CERT1, MAP6, CYTH1, PEX11G, MIR191, KDM5B,
LRRC26, MIR4727, MYO1D, CNOT10, ITGB3BP, CNGA3, CEP72, FTL, LHX6, RPP38-DT, DTNBP1, H3-3B, CEP192, ASIC3, CHTOP, RNF32-DT, PAXX, MGRN1, MED30, OTUD3, CDX2, LRFN2, FBXO48, GPR15, BIRC6,
LOC100288842, BCRP2, AGBL4, MUS81, ECH1, DEPDC4, HNF1A-AS1, KRTAP10-4, HPD, GPD1L, IRX4, GSTM3, OBSL1, MYO5A, KRT80, HSD17B7P2, LOC389705, PLA2G15, NKAPD1, MIR4435-2, CUEDC1, MXD1, EI24, TENT5B, GPBP1,
GPR137C, HTT, BLOC1S1, ATF2, PHOSPHO2-KLHL23, HVCN1, DPH1, NFKBIE, FFAR4, GTF2E1, AK2, NDUFB10, MSL2, LRRC15, AIRN, CFAP46, ANAPC7, B4GALT6, MYRIP, GLB1L2, CDH2, SACK1G, MRPL12, AGK, CDC42BPA,
AAR2, CCT4, LNPEP, FGF10, PNN, EPB41L3, CEP15, ADAMTS3, COPS9, PLAAT1, FOXE1, FAM225A, MIR2682, COA1, DNAH14, IMPACT, LLGL1, EFHD2, NDUFA1, CSNK2A2, ADCYAP1R1, COA8, PLEKHA2, LMO2, AGAP3,
HIRA, CFAP299, H2BC20P, RETREG2, SPACA9, HEXA, MMAA, CELF6, INSYN2A, KDM5A, BAGE, NXNL2, CFAP92, HYCC2, MPC1, LIX1L, DCAF5, BMAL1, H2AC20, LMBRD1, PFDN4, CHERP, ATP6V0B, MLF1, MTRF1L,
MICOS13, PLEKHB1, EMD, CEPT1, LARGE2, KLF10, HECW2, HBZ, HECW1, MC5R, DENND3, COIL, LRCH3, DZIP1L, DAW1, LOC728743, KIAA0930, CCKBR, ARIH2, MAGOHB, SHFL, KRTAP3-1, CCDC28A, DHX58, CX3CL1,
MYZAP, PAM, CENPS-CORT, AFG3L1P, C12orf43, FXYD6, PDXDC2P-NPIPB14P, ANKRD33, PARD3, BORCS6, PCDHA4, HYMAI, PDIA4, BORCS7-ASMT, CCDC191, CRTC3, NKAP, OXSM, KRTCAP3, OTX2-AS1, PALS1, GDI2, DDX43, ABRAXAS2, TENT5A,
DMRT2, PGM2, FBXO11, DSE, DFFB, DENND2C, PCSK1N, DERL1, LIN54, MAP3K13, HAND2, ACACA, PAPOLG, ARSA, GPR174, KCTD3, DCTPP1, PELP1, MIR4492, MTARC2, GFRA4, ARL11, FIZ1, COMMD3, FTH1P3,
NOPCHAP1, NHEJ1, GPR162, LOC100131564, NAGLU, CEP68, PCDH20, KCNV1, AURKA, NPY1R, MEF2A, LATS2, DDB1, EGR4, ARL17A, MYCBP, LRRFIP1, NUP43, MTRNR2L8, ACTR3B, ARIH1, CFAP20DC, MESP1, FAM3C, MOSMO

Gene set: SIN3A
SIN3 transcription regulator family member A. The protein encoded by this gene is a transcriptional regulatory protein. It contains paired amphipathic helix (PAH) domains, which are important for protein-protein interactions and may mediate repression by the Mad-Max complex. [provided by RefSeq, Jul 2008] (NCBI Entrez Gene Database, 25942)
Link: http://www.ncbi.nlm.nih.gov/gene/25942
